Relations of Homo sapiens DENND5A in curated interaction databases, through Pathway Commons

DENND5A interacts with ACTR1A (BioGRID) [PMID 34079125]; AR (BioGRID) [PMID 19762545]; ATG9A (BioGRID) [PMID 34369648]; BEND3 (BioGRID) [PMID 33961781]; BIRC6 (BioGRID) [PMID 33961781]; CSNK2B (IntAct/BioGRID) [PMID 21900206]; DENND5B (BioGRID) [PMID 33961781]; ELAVL1 (BioGRID) [PMID 19322201]; GOLGA6L9 (IntAct/BioGRID) [PMID 32296183]; HNRNPL (BioGRID) [PMID 28611215]; MRFAP1L1 (BioGRID) [PMID 33961781]; PCDHGA9 (BioGRID) [PMID 33961781]; PRKCZ (IntAct/BioGRID) [PMID 21900206]; TOP3B (BioGRID) [PMID 35748872]; TRADD (IntAct/BioGRID) [PMID 30561431]; TRAF2 (IntAct/BioGRID) [PMID 30561431]; TRIM25 (BioGRID) [PMID 29117863]; VIRMA (BioGRID) [PMID 29507755]; XRCC6 (BioGRID) [PMID 30585729]; XRN2 (BioGRID) [PMID 22939629].